tafamidis
Homo sapiens, DrugCentral

Targets (4):
- ABCG2 (ATP binding cassette subfamily G member 2 (JR blood group)): inhibitor; pIC50 5.936; transporter
- SLC22A6 (solute carrier family 22 member 6): inhibitor; pIC50 5.538; transporter
- SLC22A8 (solute carrier family 22 member 8): inhibitor; pIC50 5.627; transporter
- TTR (transthyretin): binding agent; mechanism of action; pKd 6.812; secreted
